Organism: Homo sapiens
Source: Human Phenotype Ontology gene annotations

Genes with this phenotype in their diseases (2):
- ZSWIM6 (zinc finger SWIM-type containing 6): acromelic frontonasal dysostosis (OMIM:603671, 5/5)
- TBC1D32 (TBC1 domain family member 32): Alsahan-Harris syndrome (OMIM:621307, 2/8)

Phenotype: Midline facial cleft
A congenital malformation with a cleft (gap or opening) in the midline of the face.
Identifier: HP:0100629
Parent terms: is a Tessier cleft
